# PKM

Organism: Homo sapiens
Source: Harmonizome dataset KEA Substrates of Kinases
Set type: kinase
Association: substrate-kinase associations from low-throughput or high-throughput phosphoproteomics data
Measurement: association by data aggregation

pyruvate kinase, muscle. This gene encodes a protein involved in glycolysis. The encoded protein is a pyruvate kinase that catalyzes the transfer of a phosphoryl group from phosphoenolpyruvate to ADP, generating ATP and pyruvate. This protein has been shown to interact with thyroid hormone and may mediate cellular metabolic effects induced by thyroid hormones. This protein has been found to bind Opa protein, a bacterial outer membrane protein involved in gonococcal adherence to and invasion of human cells, suggesting a role of this protein in bacterial pathogenesis. Several alternatively spliced transcript variants encoding a few distinct isoforms have been reported. [provided by RefSeq, May 2011] (NCBI Entrez Gene Database, 5315)

Genes (1):
- STAT3 (signal transducer and activator of transcription 3)

Link: http://www.ncbi.nlm.nih.gov/gene/5315
